# resistance to chemicals: increased (methylthioadenosine-DADMe immucillin-A)

Organism: Saccharomyces cerevisiae S288C
Source: Saccharomyces Genome Database phenotype annotations

Genes whose perturbation gives this phenotype (31):
- CPP1 (cysteine-rich palmitoylated domain-containing protein CPP1): null, systematic mutation set, significant MTDIA resistance in an ade2-Δ ade3-Δ strain expressing human equilibrative nucleoside tr PMID:40375736
- CSG2 (mannosylinositol phosphorylceramide synthase regulatory subunit): null, systematic mutation set, significant MTDIA resistance in an ade2-Δ ade3-Δ strain expressing human equilibrative nucleoside tr PMID:40375736
- CYC2 (oxidoreductase): null, systematic mutation set, significant MTDIA resistance in an ade2-Δ ade3-Δ strain expressing human equilibrative nucleoside tr PMID:40375736
- DAL81 (Dal81p): null, systematic mutation set, significant MTDIA resistance in an ade2-Δ ade3-Δ strain expressing human equilibrative nucleoside tr PMID:40375736
- ELO2 (fatty acid elongase ELO2): null, systematic mutation set, significant MTDIA resistance in an ade2-Δ ade3-Δ strain expressing human equilibrative nucleoside tr PMID:40375736
- GEM1 (ERMES complex Ca(2+)-binding regulatory GTPase GEM1): null, systematic mutation set, significant MTDIA resistance in an ade2-Δ ade3-Δ strain expressing human equilibrative nucleoside tr PMID:40375736
- GPR1 (Gpr1p): null, systematic mutation set, significant MTDIA resistance in an ade2-Δ ade3-Δ strain expressing human equilibrative nucleoside tr PMID:40375736
- IBD2 (Ibd2p): null, systematic mutation set, significant MTDIA resistance in an ade2-Δ ade3-Δ strain expressing human equilibrative nucleoside tr PMID:40375736
- IES1 (Ies1p): null, systematic mutation set, significant MTDIA resistance in an ade2-Δ ade3-Δ strain expressing human equilibrative nucleoside tr PMID:40375736
- IRC13 (Irc13p): null, systematic mutation set, significant MTDIA resistance in an ade2-Δ ade3-Δ strain expressing human equilibrative nucleoside tr PMID:40375736
- MON1 (guanine nucleotide exchange factor MON1): null, systematic mutation set, significant MTDIA resistance in an ade2-Δ ade3-Δ strain expressing human equilibrative nucleoside tr PMID:40375736
- NPR2 (nitrogen permease regulating protein NPR2): null, systematic mutation set, significant MTDIA resistance in an ade2-Δ ade3-Δ strain expressing human equilibrative nucleoside tr PMID:40375736
- PAT1 (deadenylation-dependent mRNA-decapping factor PAT1): null, systematic mutation set, significant MTDIA resistance in an ade2-Δ ade3-Δ strain expressing human equilibrative nucleoside tr PMID:40375736
- PET191 (Pet191p): null, systematic mutation set, significant MTDIA resistance in an ade2-Δ ade3-Δ strain expressing human equilibrative nucleoside tr PMID:40375736
- PEX5 (Pex5p): null, systematic mutation set, significant MTDIA resistance in an ade2-Δ ade3-Δ strain expressing human equilibrative nucleoside tr PMID:40375736
- PTC1 (type 2C protein phosphatase PTC1): null, systematic mutation set, significant MTDIA resistance in an ade2-Δ ade3-Δ strain expressing human equilibrative nucleoside tr PMID:40375736
- RRP6 (exosome nuclease subunit RRP6): null, systematic mutation set, significant MTDIA resistance in an ade2-Δ ade3-Δ strain expressing human equilibrative nucleoside tr PMID:40375736
- RVS161 (amphiphysin-like protein RVS161): null, systematic mutation set, significant MTDIA resistance in an ade2-Δ ade3-Δ strain expressing human equilibrative nucleoside tr PMID:40375736
- RXT2 (Rxt2p): null, systematic mutation set, significant MTDIA resistance in an ade2-Δ ade3-Δ strain expressing human equilibrative nucleoside tr PMID:40375736
- SIR4 (chromatin-silencing protein SIR4): null, systematic mutation set, significant MTDIA resistance in an ade2-Δ ade3-Δ strain expressing human equilibrative nucleoside tr PMID:40375736
- SPF1 (ion-transporting P-type ATPase SPF1): null, systematic mutation set, significant MTDIA resistance in an ade2-Δ ade3-Δ strain expressing human equilibrative nucleoside tr PMID:40375736
- TEF4 (translation elongation factor EF1B gamma): null, systematic mutation set, significant MTDIA resistance in an ade2-Δ ade3-Δ strain expressing human equilibrative nucleoside tr PMID:40375736
- TPS2 (trehalose-phosphatase TPS2): null, systematic mutation set, significant MTDIA resistance in an ade2-Δ ade3-Δ strain expressing human equilibrative nucleoside tr PMID:40375736
- VAM10 (Vam10p): null, systematic mutation set, significant MTDIA resistance in an ade2-Δ ade3-Δ strain expressing human equilibrative nucleoside tr PMID:40375736
- VPS17 (retromer subunit VPS17): null, systematic mutation set, significant MTDIA resistance in an ade2-Δ ade3-Δ strain expressing human equilibrative nucleoside tr PMID:40375736
- VPS4 (AAA family ATPase VPS4): null, systematic mutation set, significant MTDIA resistance in an ade2-Δ ade3-Δ strain expressing human equilibrative nucleoside tr PMID:40375736
- VPS5 (sorting nexin 1): null, systematic mutation set, significant MTDIA resistance in an ade2-Δ ade3-Δ strain expressing human equilibrative nucleoside tr PMID:40375736
- VPS53 (Vps53p): null, systematic mutation set, significant MTDIA resistance in an ade2-Δ ade3-Δ strain expressing human equilibrative nucleoside tr PMID:40375736
- VPS8 (CORVET complex membrane-binding subunit VPS8): null, systematic mutation set, significant MTDIA resistance in an ade2-Δ ade3-Δ strain expressing human equilibrative nucleoside tr PMID:40375736
- YBR209W (uncharacterized protein): null, systematic mutation set, significant MTDIA resistance in an ade2-Δ ade3-Δ strain expressing human equilibrative nucleoside tr PMID:40375736
- YDR455C: null, systematic mutation set, significant MTDIA resistance in an ade2-Δ ade3-Δ strain expressing human equilibrative nucleoside tr PMID:40375736

Parent terms: is a resistance to chemicals: increased
